# LCK

Organism: Homo sapiens
Source: Harmonizome dataset PhosphoSitePlus Substrates of Kinases
Set type: kinase
Association: substrate-kinase associations from low-throughput or high-throughput phosphoproteomics data
Measurement: association by data aggregation

LCK proto-oncogene, Src family tyrosine kinase. This gene is a member of the Src family of protein tyrosine kinases (PTKs). The encoded protein is a key signaling molecule in the selection and maturation of developing T-cells. It contains N-terminal sites for myristylation and palmitylation, a PTK domain, and SH2 and SH3 domains which are involved in mediating protein-protein interactions with phosphotyrosine-containing and proline-rich motifs, respectively. The protein localizes to the plasma membrane and pericentrosomal vesicles, and binds to cell surface receptors, including CD4 and CD8, and other signaling molecules. Multiple alternatively spliced variants, encoding the same protein, have been described. [provided by RefSeq, Jul 2008] (NCBI Entrez Gene Database, 3932)

Genes (51):
- IL2RB (interleukin 2 receptor subunit beta)
- DAPP1 (dual adaptor of phosphotyrosine and 3-phosphoinositides 1)
- ADAM15 (ADAM metallopeptidase domain 15)
- PLCG2 (phospholipase C gamma 2)
- CD247 (CD247 molecule)
- G3BP1 (G3BP stress granule assembly factor 1)
- SLAMF1 (signaling lymphocytic activation molecule family member 1)
- SHC1 (SHC adaptor protein 1)
- MED28 (mediator complex subunit 28)
- THEMIS (thymocyte selection associated)
- CCDC50 (coiled-coil domain containing 50)
- ZAP70 (zeta chain of T cell receptor associated protein kinase 70)
- CD33 (CD33 molecule)
- SH2D2A (SH2 domain containing 2A)
- MAPK3 (mitogen-activated protein kinase 3)
- WAS (WASP actin nucleation promoting factor)
- CHN2 (chimerin 2)
- STK11 (serine/threonine kinase 11)
- CBL (Cbl proto-oncogene)
- INPP5D (inositol polyphosphate-5-phosphatase D)
- FOXP3 (forkhead box P3)
- NFKBIA (NFKB inhibitor alpha)
- EZR (ezrin)
- MAPK14 (mitogen-activated protein kinase 14)
- MAPK1 (mitogen-activated protein kinase 1)
- SSBP3 (single stranded DNA binding protein 3)
- PRKCQ (protein kinase C theta)
- KSR1 (kinase suppressor of ras 1)
- PTPN6 (protein tyrosine phosphatase non-receptor type 6)
- LCK (LCK proto-oncogene, Src family tyrosine kinase)
- CTLA4 (cytotoxic T-lymphocyte associated protein 4)
- SYK (spleen associated tyrosine kinase)
- PECAM1 (platelet and endothelial cell adhesion molecule 1)
- CD5 (CD5 molecule)
- DGKA (diacylglycerol kinase alpha)
- PPP2CA (protein phosphatase 2 catalytic subunit alpha)
- VAV1 (vav guanine nucleotide exchange factor 1)
- STAT2 (signal transducer and activator of transcription 2)
- SOCS3 (suppressor of cytokine signaling 3)
- LCP2 (lymphocyte cytosolic protein 2)
- LIME1 (Lck interacting transmembrane adaptor 1)
- SH2B3 (SH2B adaptor protein 3)
- ITGB2 (integrin subunit beta 2)
- PTEN (phosphatase and tensin homolog)
- ESR1 (estrogen receptor 1)
- SIGLEC10 (sialic acid binding Ig like lectin 10)
- PRDX1 (peroxiredoxin 1)
- ITK (IL2 inducible T cell kinase)
- SLC25A4 (solute carrier family 25 member 4)
- STAT5A (signal transducer and activator of transcription 5A)
- ACP1 (acid phosphatase 1)

Link: http://www.ncbi.nlm.nih.gov/gene/3932
